amyotrophic lateral sclerosis type 16
Xenopus tropicalis, Alliance of Genome Resources disease annotations

An amyotrophic lateral sclerosis that has material basis in mutation in the SIGMAR1 gene (SETX) on chromosome 9.

Identifier: DOID:0060207
Synonyms: ALS16; amyotrophic lateral sclerosis 16; amyotrophic lateral sclerosis 16, juvenile
Parent terms: is a amyotrophic lateral sclerosis
Evidence codes: IEA electronic annotation

Associated genes (1):
- sigmar1 (sigma non-opioid intracellular receptor 1): implicated via orthology, IEA based on ERG2 (Sce), SIGMAR1 (Hsa)
